Transcription factor: ZNF780A (zinc finger protein 780A)
Species: Homo sapiens
Database: ChEA3 tissue library, brain
Content: genes co-expressed with the factor in samples of this tissue

Co-expressed genes (300):
ERVW-1 GADL1 ABCC9 AKR1B15 TIGD1 ARHGAP15 RP11-336N8.1 LDHAL6CP HTN1 JMJD1C AL023806.1 EIF4E CFAP69 ORC4 ZNF638 TCAF2 ZC3H11D ETNK1 FAM241A RDH16 ACSM2A AC008072.1 NXNL2 ANKRD20A19P KYNU
ANKRD10 TEX35 CYSLTR1 AP002962.1 AC090960.1 APOL4 TPH2 PATE4 REV3L PARP15 PUS7L XAF1 TRAPPC3L RPAP2 CCDC125 FRK ASTN2 ZSCAN30 MORC4 PPIP5K2 LINC02898 TMEM182 KLRD1 RP11-153M7.3 WDPCP
IGFL4 RP11-749H20.3 B4GALNT2 ATP10B FSIP2 OPHN1 CLN5 TMEM212 MIPOL1 CTD-2554C21.2 EPPIN CAPS2 POTEC GALR1 ALPK1 CHD9 KCNE4 MCTP2 ASB3 SPATA6L LCLAT1 DELEC1 SHISA9 TMEM33 SULT1B1
INTU ANKRD36BP2 C4BPB PHC3 CSNK1A1 SFT2D2 OLA1P3 CFLAR BLOC1S6 AASS OPRM1 ZNF471 PCMTD1 KANSL1L SLFN12L FRYL TECRL HTRA4 RP1-76C18.1 RP11-484L7.2 ACOT11 KCNV1 RP11-568K15.1 FMO5 FCRL5
ADAM32 EPM2AIP1 SHC4 ATP9B TBC1D32 NOPCHAP1 FBXO15 SLC39A10 FAM171B BMS1P1 BAZ2B TMEM45A DENND4A HTN3 ZNF292 N4BP2L2 SLC22A25 PRDM7 SRSF6 CA5B ZNF562 DDAH1 REL REXO1L1P CDC42BPA
PPP1R12A RP11-453N18.1 DYNAP ACSM2B AGO3 ABCA9 PCDHA4 TRPM7 EYS MCOLN3 VPS13B MYLK3 KPNA5 DNAJC10 ADH4 CPLANE1 EFCAB6 SLC5A1 BAG4 MIER1 PTPN4 EFCAB3 FAM228B ARID2 DPYSL2
UBA6 CHORDC1 TBC1D8 PPP1CB VPS13C PTEN SHPRH ASB4 NEDD4 ZNF37A SCART1 RND3 CSPG4P12 IGDCC4 RGPD5 ODF2L CYB5R4 SPTLC3 FNIP1 RP11-307A17.2 INTS6 SZT2 RGPD6 DNM1P51 ZNF670-ZNF695
SNX13 TBC1D8B AEBP2 CCDC122 TSC22D2 ZNF286A RP11-203I2.2 CTCFL TBL1XR1 RASEF TOGARAM2 C8orf34 KLF8 PCMTD2 TLK1 ZMYM2 INO80D ZNF736 ZC3H12C BCLAF1 WTIP SLC30A2 RP11-526A4.1 CCDC66 ATM
ZNF518B HSD17B2 ANKLE1 HNRNPH1 UBR2 FAM117B PPP1R9A UGGT2 CHP2 KMT2C SMG1 NHSL1 ARID1B SLC14A2 CCDC169 POU5F2 PAPOLA EFHC1 GCSAML RP11-455G16.1 CCDC30 SULT1C5P TCF4 TP53BP1 FAM47E
RIMKLB CRACR2A GLB1L3 TNRC6B MARCKS VNN3P MYORG LHFPL5 ABCA6 NIBAN3 SNRPGP10 SOD2 RP11-536C10.3 ABO CCDC148 HACE1 AC073464.4 HELB CFAP54 ANKRD36C GOLGB1 OGA SEC22B ALG10B TOR1AIP2
ADGRB3 DMTF1 BMS1P2 ZNF451 RIF1 SEPTIN7 MARCHF6 RP11-124L9.2 DYNC2H1 SBNO1 TNKS2 NPAP1 CYSLTR2 ANKRD36 SPDYE16 ITGB8 TSC1 SAR1B KIR3DX1 ANKRD28 FGD4 TPTEP1 UGT1A1 MDM4 RFX3
ZNF460 FTO RANBP17 POGZ TAOK1 RP11-386I23.1 SMG1P1 DZIP3 STT3A MMS22L SRGAP2C ZFYVE16 MATR3 MYOM3 USP33 APOL6 OGT MED12L PDE6A MAP4K5 SERPINA10 MED23 DMD ABHD12B MPV17L
